EPHA4
Homo sapiens, Harmonizome dataset NURSA Protein-Protein Interactions

EPH receptor A4. This gene belongs to the ephrin receptor subfamily of the protein-tyrosine kinase family. EPH and EPH-related receptors have been implicated in mediating developmental events, particularly in the nervous system. Receptors in the EPH subfamily typically have a single kinase domain and an extracellular region containing a Cys-rich domain and 2 fibronectin type III repeats. The ephrin receptors are divided into 2 groups based on the similarity of their extracellular domain sequences and their affinities for binding ephrin-A and ephrin-B ligands. Multiple transcript variants encoding different isoforms have been found for this gene. [provided by RefSeq, Jan 2015] (NCBI Entrez Gene Database, 2043)

Link: http://www.ncbi.nlm.nih.gov/gene/2043
Set type: interacting protein
Association: protein-protein associations by co-occurrence of proteins in complexes recovered using IP-MS
Measurement: protein complex by immuno-precipitation followed by mass spectrometry

Genes (4):
- SHANK1 (SH3 and multiple ankyrin repeat domains 1)
- DGKI (diacylglycerol kinase iota)
- DMXL2 (Dmx like 2)
- VCPIP1 (valosin containing protein interacting protein 1)
